# ZNF701 (zinc finger protein 701)

Organism: Homo sapiens
Source: ChEA3 tissue library, upper GI
Content: genes co-expressed with the factor in samples of this tissue

Co-expressed genes (300):
AC016909.2, RPL7P53, AC005722.4, SEL1L2, VN2R3P, MAPK6P2, GOT1L1, RP5-1065J22.2, FCF1P6, KRTAP5-11, RPL7AP26, SHISA6, ZNF717, RPS15AP3, PLSCR2, FOXL2, SPATS1, ZNF34, RP11-486G15.1, SFRP2, KLF2P4, STPG2, BTF3P8, RP11-80I15.1, FAR2,
TEKT4P2, RPSAP28, TAF7L, VPS26BP1, OR10A5, CYCSP52, RPL30P5, AGPAT3, CORIN, DAPP1, CTB-47B11.1, GSTZ1, ZIC1, ZNF684, RP11-341N2.5, HMGB1P9, LRRC73, SLC35B4, RPL12P19, RP11-347J14.4, LPXN, RP11-3B12.4, FOXB2, CYP3A43, MARCHF11,
ZNF878, BORCS8-MEF2B, PHF6, SP5, GFI1B, PIK3R6, TSPAN33, RRP8, RPL41P2, DOK6, KCNE5, SRRM3, RPL39P28, PPT2, COL13A1, DZIP1, RP11-153I24.5, RPL23AP53, RP11-436H11.1, TRIM68, KCNMB4, SLC45A1, NACAP8, UQCC5, RP11-134G8.6,
RBM46, RP11-381O7.3, SLC24A3, GFOD3P, MMUT, CHRNB2, RP11-1281K21.10, BHMT2, ZSCAN10, KIAA1755, ZCCHC18, MYCL, RP11-307N16.6, RPL21P4, GOLGA8J, ZNF256, NPM1P6, RP3-393P12.1, ZNHIT3, ANAPC1P1, POLD4, CCNB3P1, PTPRH, TAF13, HAPLN1,
ZNF593, ZNF785, RP11-177B4.1, IGF2, PDGFD, RPL5P23, GLYATL2, RSPH3, RPL5P6, RPS20P33, RP11-574E24.3, PRRT3, PLAAT2, TNIK, ZNF605, PRICKLE2, RP11-592N21.1, AC005363.9, RP11-64C12.3, TAC4, CCDC175, UPK1A, ACSM3, MPHOSPH9, ZNF571,
RPS9P1, ANKRD65, MINAR1, AC009237.8, RP11-229P13.27, GALNTL6, EHHADH, ZNF148, MYADM, RPL13AP25, ATG7, COL6A5, RAB40A, RPL13P6, FAM151A, KLHDC4, QPCT, NPR2, STK38, USP49, MATN1, SIRT6, RPL23AP65, MS4A5, COL4A5,
AC007283.4, NPM1P13, BRINP3, DGAT2, HIBCH, TREX1, ZNF512, USP51, CTD-2554C21.2, HEMK2, ACMSD, RP11-452D2.2, VANGL2, PLA2G5, INPP5B, ZBED3, POM121L1P, TPO, SUGT1, HMCN2, AC005154.7, CCDC9, IL7, TAMALIN, COL21A1,
RHEX, AK5, MRPS18A, RPL3P5, EIF4ENIF1, VPS11, LGI1, RP11-327P2.7, ALOX5, RP4-777O23.3, DCP1A, B3GALNT1P1, ICA1, RPL23P10, CLUHP3, ACYP2, NT5DC4, C10orf71, HSD17B2, ZNF792, RP11-8J23.1, SPIDR, GOLGA6L22, CCT6A3P, SYCP2L,
COPS7B, RSPO4, NTRK3, ATPAF2, SMURF2P1, CTC-479C5.12, ICAM3, KHDC4, FUNDC2, FOXD1, RP11-123K3.4, EML3, MOSPD2, C20orf144, FRMPD4, PTPN9, CACNA1B, SLX1A, HORMAD1, USP29, GNAI1, IQCC, GCC1, KCTD8, AC008155.1,
ZC3H10, ZNF550, ACOT11, WBP11P1, P2RX7, SLX1B, STRIP1, RPL15P3, GBP4, MYOM3, WFDC1, SNRPG, RPL5P28, OR7E37P, GPHRB, NARF, SLC37A3, IGHVII-28-2, UPP2, GOLGA8N, AZIN2, CHFR, INCA1, SHE, OR2A1,
STEAP4, LDLRAD3, NTNG2, ZFP1, C1orf159, MSL2, ZNF385C, SLC7A3, ZNF583, PIP5KL1, IL21R, DLG4, PWP1, SRFBP1, LIMCH1, ACKR5, LILRB4, EGFL6, RP11-475I24.9, AC002429.5, ORAI3, ANKRD23, AHR, NINJ2, PRTG,
ERLEC1P1, RP11-193E15.4, AB019441.29, WNT11, SYNRG, LDHC, ANO5, DCST1, PDPK2P, SYNJ2BP-COX16, RNF217, RP11-61L23.2, SULF1, AP1M1, PLXDC1, AC145141.1, H3-7, TAT, CALHM6, RPL23AP2, RP11-10O17.1, PEX12, SUGT1P1, B4GALT6, RP11-15B24.5
